# ZNF343 (zinc finger protein 343)

Organism: Homo sapiens
Source: ChEA3 tissue library, circulatory
Content: genes co-expressed with the factor in samples of this tissue

Co-expressed genes (300):
ZNF132, CCDC136, MSANTD4, PARD3, PANX1, JRKL, IFT70A, RPS6KC1, XPOT, IARS1, YPEL4, AC090094.1, DCAF6, SLC39A6, LINC02693, COPB2, HDLBP, ANKRD27, CARS1, TBL2, AL109923.1, FAP, UBXN8, RAB3GAP1, AC009237.8,
HEPH, TIGD6, PJA1, ZNF311, ZSCAN20, UGGT2, DARS1, ZSCAN23, TRIM32, DPP4, SLC25A43, STXBP5, ADAMTS6, P4HA1, TP53BP1, P4HA2, FAM114A1, WIPI1, MYH15, POLR3D, ADH5, LAMC1, DHX32, URI1, FKBP9,
RP11-27I1.4, ZKSCAN8P1, USP40, NPR3, MAP2K4, AP4E1, HK1, DDR2, MAP3K7, IFT57, RNF20, PIGCP1, PGM3, AGA, COL5A2, HLCS, PTX3, SEC23A, ZFYVE9, LIMA1, LPAR1, ANKMY2, PARG, L3HYPDH, IQUB,
SARS1, PMS2P3, MINDY3, SPIN3, GOLGA5, TRIM17, GPR176, OPTN, FAM218A, DNAI3, CLDN12, SCFD1, ALDH1L2, ZNF547, UST, ASAH2B, APPL2, RP11-366M4.11, COL6A3, GBE1, RGPD8, ATRN, NBR1, RIDA, HDAC8,
BBS7, SLC9D1, REXO2, RARS2, CCDC89, FBN1, BBOF1, OLFML3, C3orf18, UPP2, CPS1, ZSCAN29, AC026348.1, TTC8, BBS12, ZNF616, PLEKHG6, CDK14, ADAM9, FGF7, APLF, ACO1, NARS1, ATP13A3, PDGFRA,
DZIP1L, EVC2, DENND5A, NSFP1, ADAMTS3, TPST1, STAMBP, SATB2, ERCC5, TRAPPC11, MAP1A, SLC30A9, PLXNA1, RP11-65B7.2, MAGEF1, ATP2C1, CA12, CRMP1, SV2A, PAPPA2, STX2, TRIT1, CNST, CCDC80, RAB23,
CALU, BTAF1, LRRC17, PTGFR, TIMM8AP1, TUSC3, RP11-111K18.1, C1S, RARS1, LARP6, OPN1SW, KCND2, HSD11B1, LMAN1, DYNC2H1, DDX50, RP11-266K4.1, NUDT12, MBOAT2, CUL4A, RNGTT, BIVM-ERCC5, TIGD2, DNAJC1, NEK7,
ALDH8A1, PRICKLE2, DPCD, DDB1, TIGD7, TBC1D23, RRAS2, AC016577.1, SCG2, ZMAT4, ZNF45, ASAH2, LACC1, ELP2, FAT1, ZNF112, OSBPL2, SNX33, LARS1, GJA1, GOPC, OAT, ANKRD13A, COL1A2, ADD3,
SNX24, VTI1B, FIP1L1, PSD3, TIMMDC1, ACOX2, ZNF133, MTHFD2, ZKSCAN5, UGP2, CARS2, CLMP, CFAP44, FRMD6, TRAK2, CRABP2, ZNF625-ZNF20, B4GALT4, BBS9, FER1L6, SLC9A7, EVC, GORAB, COPA, SEMA3C,
ITGAV, ARFGAP3, IFNWP19, ZNF594, WDR35, ZNF497, PPIB, ARHGEF25, PARP3, GOSR2, PKDREJ, SAR1A, SLC35B3, SETD7, RAD23B, SERAC1, GPC6, CEP120, RP11-611O2.3, NRSN1, CTTN, IFT46, GOLGA8Q, PAPPA, CFAP43,
ZNF229, ZNF671, FRMPD4, AP3B1, INHA, MYO1B, EARS2, MAP4K3, GARS1, THBS2, GPRASP2, TMEM39A, LURAP1L, KIAA0753, FST, C8orf48, ANKIB1, C2orf42, DHX40, RYK, IL1R1, ZNF155, AVEN, PPFIA4, SBDSP1,
DEPDC7, UBE2D3P3, RP11-231C18.3, PPP3CC, DPYD, CDH2, TTC12, LRRC15, CTSK, IKBIP, DNAJC25, SMURF1, IFT70B, CAPRIN2, ZKSCAN7, HEATR5A, SIX4, HBS1L, RPGRIP1L, HEATR6, AKT2, PPIEL, RP11-397J20.1, ANXA6, ANKRA2
